# HP_HYPOKALEMIC_METABOLIC_ALKALOSIS

Organism: Homo sapiens
Source: MSigDB 2026.2.Hs, Human Phenotype Ontology

Hypokalemic metabolic alkalosis

Members (11):
ATP6V1B1 BSND CLCNKA CLCNKB HLA-B HSD11B2 IKZF1 KCNJ1 KCNJ10 RRAGD SLC12A1

Exact source: HP:0001960
